Organism: Mus musculus
Source: Gene Ontology annotations
Aspect: biological process
Evidence codes: IEA electronic annotation

Genes annotated directly: involved in, IEA (7):
- Slc5a10 (solute carrier family 5 (sodium/glucose cotransporter), member 10)
- Tmem144 (transmembrane protein 144)
- Slc5a9 (solute carrier family 5 (sodium/glucose cotransporter), member 9)
- Slc5a3 (solute carrier family 5 (inositol transporters), member 3)
- Abcb11 (ATP-binding cassette, sub-family B member 11)
- Slc50a1 (solute carrier family 50 (sugar transporter), member 1)
- Slc5a11 (solute carrier family 5 (sodium/glucose cotransporter), member 11)

Further genes annotated to more specific terms (51):
- Slc45a1 (solute carrier family 45, member 1)
- Slc5a4b (solute carrier family 5 (neutral amino acid transporters, system A), member 4b)
- Slc23a2 (solute carrier family 23 (nucleobase transporters), member 2)
- Slc26a6 (solute carrier family 26, member 6)
- Slc2a7 (solute carrier family 2 (facilitated glucose transporter), member 7)
- Selenon (selenoprotein N)
- Slc26a5 (solute carrier family 26, member 5)
- Slc2a12 (solute carrier family 2 (facilitated glucose transporter), member 12)
- Ctns (cystinosis, nephropathic)
- Acacb (acetyl-Coenzyme A carboxylase beta)
- Slc45a2 (solute carrier family 45, member 2)
- Slc2a9 (solute carrier family 2 (facilitated glucose transporter), member 9)
- Ins1 (insulin I)
- Sort1 (sortilin 1)
- Slc2a4 (solute carrier family 2 (facilitated glucose transporter), member 4)
- Slc2a10 (solute carrier family 2 (facilitated glucose transporter), member 10)
- Slc23a1 (solute carrier family 23 (nucleobase transporters), member 1)
- Slc60a2c (solute carrier family 60 member 2C)
- Aqp7 (aquaporin 7)
- Aqp2 (aquaporin 2)
- Aqp1 (aquaporin 1)
- Tsc1 (TSC complex subunit 1)
- Ins2 (insulin II)
- Slc2a5 (solute carrier family 2 (facilitated glucose transporter), member 5)
- Cd2ap (CD2-associated protein)
- Sgcb (sarcoglycan, beta (dystrophin-associated glycoprotein))
- Slc27a4 (solute carrier family 27 (fatty acid transporter), member 4)
- Trarg1 (trafficking regulator of GLUT4 (SLC2A4) 1)
- Slc5a2 (solute carrier family 5 (sodium/glucose cotransporter), member 2)
- Drd1 (dopamine receptor D1)
- Aqp11 (aquaporin 11)
- Dhrs7c (dehydrogenase/reductase 7C)
- Pdzk1ip1 (PDZK1 interacting protein 1)
- Slc2a3 (solute carrier family 2 (facilitated glucose transporter), member 3)
- Fabp1 (fatty acid binding protein 1, liver)
- Aqp3 (aquaporin 3)
- Slc26a7 (solute carrier family 26, member 7)
- Slc27a1 (solute carrier family 27 (fatty acid transporter), member 1)
- Aqp9 (aquaporin 9)
- Slc5a4a (solute carrier family 5, member 4a)
- Zdhhc7 (zinc finger, DHHC domain containing 7)
- Slc2a2 (solute carrier family 2 (facilitated glucose transporter), member 2)
- Enpp1 (ectonucleotide pyrophosphatase/phosphodiesterase 1)
- Sesn2 (sestrin 2)
- Slc2a8 (solute carrier family 2, (facilitated glucose transporter), member 8)
- Tsc2 (TSC complex subunit 2)
- Slc5a1 (solute carrier family 5 (sodium/glucose cotransporter), member 1)
- Slc2a1 (solute carrier family 2 (facilitated glucose transporter), member 1)
- Septin7 (septin 7)
- Rab4b (RAB4B, member RAS oncogene family)
- Hnf1a (HNF1 homeobox A)

GO term: carbohydrate transmembrane transport
The process in which a carbohydrate is transported across a membrane.
Identifier: GO:0034219
Synonyms: carbohydrate membrane transport; transmembrane carbohydrate transport
Parent terms: is a carbohydrate transport; is a transmembrane transport
Child terms with annotated genes: monosaccharide transmembrane transport (47); glycerol transmembrane transport (6); mannitol transmembrane transport (1); gluconate transmembrane transport (1); carbohydrate import across plasma membrane (31)
